Organism: Danio rerio
Source: Alliance of Genome Resources disease annotations
Evidence codes: IEA electronic annotation

Associated genes (1):
- notch3 (notch receptor 3): implicated via orthology, IEA based on NOTCH3 (Hsa)

Disease: lateral meningocele syndrome
A syndrome characterized by facial anomalies, hyperextensibility, hypotonia, and meningocele-related neurologic dysfunction that has material basis in heterozygous mutation in the NOTCH3 gene on chromosome 19p13.12.
Identifier: DOID:0111343
Synonyms: Lehman syndrome; LMNS; LMS
Parent terms: is a autosomal dominant disease; is a meningocele; is a syndrome; is a Multiple Abnormalities
